# Nr1d2

Organism: Mus musculus
Source: miEAA, TransmiR Transcription factors precursor

microRNAs (44):
- mmu-let-7b
- mmu-let-7c-2
- mmu-mir-101c
- mmu-mir-12185
- mmu-mir-12197
- mmu-mir-146b
- mmu-mir-1903
- mmu-mir-1931
- mmu-mir-1981
- mmu-mir-203
- mmu-mir-203b
- mmu-mir-28a
- mmu-mir-3075
- mmu-mir-3082
- mmu-mir-31
- mmu-mir-340
- mmu-mir-3968
- mmu-mir-455
- mmu-mir-483
- mmu-mir-5100
- mmu-mir-5112
- mmu-mir-5121
- mmu-mir-5128
- mmu-mir-592
- mmu-mir-6371
- mmu-mir-6392
- mmu-mir-6715
- mmu-mir-686
- mmu-mir-6917
- mmu-mir-6965
- mmu-mir-6972
- mmu-mir-6978
- mmu-mir-6993
- mmu-mir-6995
- mmu-mir-6996
- mmu-mir-7019
- mmu-mir-7059
- mmu-mir-7069
- mmu-mir-707
- mmu-mir-7212
- mmu-mir-7240
- mmu-mir-7676-2
- mmu-mir-7684
- mmu-mir-7687
